# (2R)-2-hydroxycarboxylate dehydrogenase activity

Organism: Bos taurus
Source: Gene Ontology annotations
Aspect: molecular function
Evidence codes: IEA electronic annotation

Catalysis of the activity: a (2R)-2-hydroxycarboxylate + FAD + H+ = a 2-oxocarboxylate + FADH2.

Genes annotated directly (1):
- LDHD (lactate dehydrogenase D): enables, IEA

Identifier: GO:0140174
Parent terms: is a (2R)-oxo-acid reductase activity
